Set: Tooth Agenesis
Species: Homo sapiens
Database: Enrichr library GeDiPNet 2023
Set type: genes associated with a disease
Resource: http://gedipnet.bicnirrh.res.in/

Genes (13):
MSX1, LTBP3, GREM2, PAX9, BCL2L14, LRP6, WNT10A, NOL11, IRX5, FOXP1, ARHGAP15, CACNA1S, WNT10B
